Organism: Homo sapiens
Source: Enrichr library GO Biological Process 2026
Set type: genes annotated to a Gene Ontology biological process
Resource: http://www.geneontology.org/

Genes (48):
- LILRA1 (leukocyte immunoglobulin like receptor A1)
- LAIR2 (leukocyte associated immunoglobulin like receptor 2)
- PIGR (polymeric immunoglobulin receptor)
- KIR2DL4 (killer cell immunoglobulin like receptor, two Ig domains and long cytoplasmic tail 4)
- LAIR1 (leukocyte associated immunoglobulin like receptor 1)
- CD24 (CD24 molecule)
- LILRA5 (leukocyte immunoglobulin like receptor A5)
- KIR2DL1 (killer cell immunoglobulin like receptor, two Ig domains and long cytoplasmic tail 1)
- LILRB3 (leukocyte immunoglobulin like receptor B3)
- KIR2DL5B (killer cell immunoglobulin like receptor, two Ig domains and long cytoplasmic tail 5B)
- TNFRSF14 (TNF receptor superfamily member 14)
- VAV3 (vav guanine nucleotide exchange factor 3)
- KIR3DL3 (killer cell immunoglobulin like receptor, three Ig domains and long cytoplasmic tail 3)
- VAV2 (vav guanine nucleotide exchange factor 2)
- KIR3DS1 (killer cell immunoglobulin like receptor, three Ig domains and short cytoplasmic tail 1)
- KIR3DL2 (killer cell immunoglobulin like receptor, three Ig domains and long cytoplasmic tail 2)
- KIR2DL3 (killer cell immunoglobulin like receptor, two Ig domains and long cytoplasmic tail 3)
- BTLA (B and T lymphocyte associated)
- MICB (MHC class I polypeptide-related sequence B)
- KIR2DS4 (killer cell immunoglobulin like receptor, two Ig domains and short cytoplasmic tail 4 (gene/pseudogene))
- LILRA3 (leukocyte immunoglobulin like receptor A3)
- KIR2DL5A (killer cell immunoglobulin like receptor, two Ig domains and long cytoplasmic tail 5A)
- FCAR (Fc alpha receptor)
- VAV1 (vav guanine nucleotide exchange factor 1)
- LILRA4 (leukocyte immunoglobulin like receptor A4)
- NCR1 (natural cytotoxicity triggering receptor 1)
- LILRA6 (leukocyte immunoglobulin like receptor A6)
- NCR3 (natural cytotoxicity triggering receptor 3)
- LILRB1 (leukocyte immunoglobulin like receptor B1)
- LOC128966728 (putative killer cell immunoglobulin-like receptor like protein KIR3DP1)
- CD40 (CD40 molecule)
- HLA-G (major histocompatibility complex, class I, G)
- KIR2DS1 (killer cell immunoglobulin like receptor, two Ig domains and short cytoplasmic tail 1)
- KIR2DS3 (killer cell immunoglobulin like receptor, two Ig domains and short cytoplasmic tail 3)
- KIT (KIT proto-oncogene, receptor tyrosine kinase)
- LILRB4 (leukocyte immunoglobulin like receptor B4)
- GP6 (glycoprotein VI platelet)
- FGR (FGR proto-oncogene, Src family tyrosine kinase)
- LILRB2 (leukocyte immunoglobulin like receptor B2)
- FPR2 (formyl peptide receptor 2)
- BAG6 (BAG cochaperone 6)
- LYN (LYN proto-oncogene, Src family tyrosine kinase)
- KIR3DL1 (killer cell immunoglobulin like receptor, three Ig domains and long cytoplasmic tail 1)
- LILRA2 (leukocyte immunoglobulin like receptor A2)
- KIR2DS5 (killer cell immunoglobulin like receptor, two Ig domains and short cytoplasmic tail 5)
- KIR2DS2 (killer cell immunoglobulin like receptor, two Ig domains and short cytoplasmic tail 2)
- LILRB5 (leukocyte immunoglobulin like receptor B5)
- KIR2DL2 (killer cell immunoglobulin like receptor, two Ig domains and long cytoplasmic tail 2)

Gene list: Immune Response-Regulating Cell Surface Receptor Signaling Pathway (GO:0002768)
